GO term: semaphorin receptor binding
Species: Gallus gallus
Database: Gene Ontology annotations
Description: Binding to a semaphorin receptor.
Identifier: GO:0030215
Parent terms: is a signaling receptor binding
Aspect: molecular function
Evidence codes: IBA biological aspect of ancestor; IEA electronic annotation

Genes annotated directly (1):
- SH3BP1 (SH3 domain binding protein 1): enables, IEA

Genes annotated directly: enables, IEA; IBA (20):
HOMER3, LOC107049953, SEMA3A, SEMA3B, SEMA3C, SEMA3D, SEMA3DL, SEMA3E, SEMA3F, SEMA3G, SEMA4B, SEMA4D, SEMA4G, SEMA5A, SEMA5B, SEMA6A, SEMA6B, SEMA6C, SEMA6D, SEMA7A
